Neuron projection
Homo sapiens, Enrichr library Jensen COMPARTMENTS

Set type: proteins located in a subcellular compartment
Resource: http://compartments.jensenlab.org/

Genes (936):
A8K854, AAK1, ABAT, ABI1, ABITRAM, ACAD9, ACADM, ACTN2, ACTN4, ACVRL1, ADA, ADAM21, ADAM22, ADCY10, ADCY2, ADCY4, ADCY9, ADCYAP1, ADCYAP1R1, ADGRL1, ADGRL3, ADNP, ADORA1, ADRA2C, AGO2,
AHCY, AHCYL2, AKAP9, ALCAM, ALS2, AMFR, AMIGO1, ANG, ANK1, ANK2, ANK3, ANKRD27, ANKS1A, ANKS1B, ANXA3, AP1S1, AP2M1, AP3B1, AP3B2, AP3D1, AP3M1, AP3M2, AP3S1, AP3S2, APBA1,
APBB1, APBB2, APOD, APOE, APP, AQP11, ARC, ARF1, ARF4, ARFGEF2, ARG1, ARHGAP32, ARHGAP4, ARHGAP44, ARHGEF15, ARHGEF2, ARHGEF7, ARPC2, ARPC3, ARPC5, ARRB1, ARRB2, ASAP1, ASIC2, ASS1,
ATAT1, ATCAY, ATF4, ATL1, ATP13A2, ATP1A2, ATP1A3, ATP2B1, ATP2B4, ATP6V0D1, ATP7A, ATXN10, ATXN1L, AURKA, AVIL, AVP, AZIN2, BACE1, BAG3, BAIAP2, BASP1, BCL11B, BDKRB1, BECN1, BGLAP,
BIN1, BLOC1S1, BLOC1S2, BLOC1S3, BLOC1S4, BLOC1S5, BLOC1S6, BMPR1A, BMPR1B, BMPR2, BNIP3, BOC, BPTF, BRAF, BRD1, BRINP1, BRINP2, BRINP3, BRS3, BSN, C1QL1, C4A, C4B, CA2, CABP4,
CACNA1A, CACNA1B, CACYBP, CAD, CADM1, CADM2, CALB1, CALB2, CALCA, CAMK1G, CAMK2D, CAMK2N1, CANX, CAPN2, CAPRIN1, CASP5, CASP8, CBARP, CBL, CCDC120, CCK, CCN3, CCR2, CCSAP, CD27,
CDC42, CDH13, CDH8, CDK16, CDK5, CDK5R1, CDKL5, CHL1, CHRM1, CHRM2, CHRM3, CHRNA10, CHRNA3, CHRNA4, CHRNB3, CHRNB4, CIB1, CLASP2, CLN3, CLU, CMKLR2, CNGA3, CNGB1, CNIH2, CNIH3,
CNKSR2, CNN3, CNR1, CNR2, CNTF, CNTN2, CNTN4, CNTNAP1, CNTNAP2, CNTNAP4, COBL, COMT, CORO1A, CPEB1, CPEB2, CPEB3, CPEB4, CPLX1, CPLX2, CPNE5, CPNE6, CPT1C, CREB1, CRH, CRHBP,
CRIPT, CRTAC1, CRTC1, CRYAB, CSNK1D, CSNK1E, CST3, CTNNA2, CTNND1, CTNND2, CTSV, CTTN, CTTNBP2, CX3CR1, CXADR, CYBA, CYBB, CYFIP1, CYFIP2, CYGB, CYP17A1, CYTH2, DAB1, DAB2IP, DAG1,
DAGLA, DBN1, DBNL, DCC, DCTN2, DCX, DDC, DDN, DENND1A, DGKI, DICER1, DISC1, DLG1, DLG2, DLG3, DLG4, DMD, DNAJC5, DNER, DNM1, DNM2, DNM3, DOC2A, DOCK7, DPYSL2,
DPYSL3, DPYSL5, DRD2, DRP2, DSCAM, DST, DTNA, DTNBP1, DVL1, EEA1, EIF4A3, ELFN1, ELK1, ELOVL5, EPB41L3, EPHA4, EPHA5, EPHA7, EPHA8, EPHB1, EPHB2, EPHB3, EPS8, ERC2, ERMN,
ERO1A, EXOC4, EXOC7, EXOC8, FADD, FAM107A, FAM168B, FARP1, FAS, FBXO2, FBXO7, FEZ1, FEZ2, FGF13, FKBP15, FKBP1A, FKBP4, FLNA, FLRT1, FLRT2, FLRT3, FMR1, FOS, FOSL1, FRMD7,
FRMPD4, FSCN1, FSTL3, FUS, FXR1, FZD3, GABARAPL1, GABBR1, GABBR2, GABRA2, GABRA5, GABRB1, GABRG2, GAD2, GAP43, GARS1, GCHFR, GDI1, GDPD5, GHRH, GHRL, GHSR, GIPC1, GLRA1, GLRA3,
GLRA4, GLRB, GLRX2, GLRX3, GLRX5, GLUL, GNAI2, GNAO1, GNAQ, GNAS, GNAZ, GNB1, GNB3, GNG13, GNG3, GNRH1, GOPC, GOT1, GPER1, GPHN, GPI, GPM6A, GPR149, GPRIN1, GRIA1,
GRIA4, GRID2, GRID2IP, GRIK2, GRIK3, GRIK5, GRIN1, GRIN2A, GRIN2B, GRIN3A, GRIP1, GRK4, GRM1, GRM2, GRM3, GRM5, GRM6, GRM7, GSK3B, HAP1, HCFC1, HCN1, HCN3, HDAC6, HEPACAM,
HIF1A, HIP1R, HMGB1, HNMT, HNRNPR, HOMER1, HOMER2, HPCA, HSP90AA1, HTR1A, HTR1B, HTR1D, HTR1E, HTR1F, HTR2A, HTR2B, HTR2C, HTR3A, HTR5A, HTR6, HTR7, HTT, HYCC1, IFNG, IFNGR1,
IFT20, IFT52, IFT57, IGF2BP1, IGHMBP2, IGSF9, IGSF9B, IL1RAPL1, IL31RA, IL6ST, ILK, INPP5F, INPP5J, INPP5K, IQGAP1, IRX3, ITGA1, ITGA2, ITGA3, ITGA8, ITGB1, ITPKA, ITSN1, JPH4, KATNB1,
KCNA1, KCNA2, KCNA3, KCNA4, KCNA6, KCNAB1, KCNAB2, KCNB1, KCNB2, KCNC1, KCNC2, KCNC3, KCNC4, KCND1, KCND2, KCND3, KCNE3, KCNH1, KCNIP1, KCNIP3, KCNJ11, KCNJ14, KCNJ2, KCNK1, KCNK2,
KCNN2, KCNQ2, KCNQ3, KIF13B, KIF1A, KIF1B, KIF20B, KIF21B, KIF3B, KIF4A, KIF5A, KIF5B, KIF5C, KIRREL1, KIRREL3, KISS1, KLC1, KLC3, KLHL1, KLHL14, KLHL17, KLHL20, KLHL24, KNDC1, KPNA1,
KPNA5, KPTN, L1CAM, LAMA2, LAMP1, LAMP5, LDLRAP1, LGI3, LIMK1, LIN7A, LIN7B, LIN7C, LLGL1, LMTK3, LPAR1, LPAR3, LRFN3, LRIT3, LRP1, LRP4, LRP8, LRRC4, LRRC4B, LRRK2, LRRTM1,
LSM1, LSM4, LYNX1, LZTS1, MACO1, MAF1, MAG, MAGEE1, MAGI2, MAP1B, MAP1S, MAP2, MAP2K4, MAP3K12, MAP4, MAPK1, MAPK8IP1, MAPK8IP3, MAPT, MARK4, MAX, MBP, MCRS1, MGARP, MICALL2,
MINK1, MLPH, MME, MOB2, MPDZ, MPL, MPST, MT-ND1, MT-ND5, MT3, MTMR2, MTOR, MTPN, MUL1, MYH10, MYH14, MYO10, MYO1D, MYO5A, MYOC, NAIP, NAPA, NCAM2, NCDN, NCF1,
NCMAP, NCOA1, NCS1, NDEL1, NDRG2, NDUFS7, NECTIN1, NEFH, NEFM, NEK3, NEURL1, NF1, NF2, NFASC, NFIB, NGDN, NGEF, NGFR, NLGN1, NLGN4X, NMB, NMU, NOS1, NPBWR1, NPBWR2,
NPFF, NPTN, NPY5R, NR1D1, NRCAM, NRG1, NRGN, NRN1L, NRP1, NRSN1, NRTN, NRXN1, NSF, NSMF, NTNG2, NTRK1, NTRK2, NTS, NTSR1, NUMA1, OLFM1, OMP, OPA1, OPHN1, OPRD1,
OPRK1, OPRL1, OPRM1, OR10H1, OR10H2, OR10H3, OR10H4, OR10H5, OR10J5, OR11H4, OR5T2, OR5T3, OR6T1, ORAI2, OSBP2, OTX2, OXT, P2RX1, P2RX3, P2RX4, P2RY1, PACRG, PACSIN1, PAFAH1B1, PAK1,
PALLD, PALM, PALMD, PAM, PARD3, PARK7, PCDH8, PCDH9, PCDHGB1, PCSK2, PDLIM5, PDYN, PENK, PFN1, PFN2, PI4K2A, PIAS3, PICK1, PIN1, PINK1, PLCB4, PLK2, PLK3, PLXDC1, PNOC,
POLG, POU4F1, PPARGC1A, PPP1CA, PPP1CC, PPP1R9A, PPP5C, PPT1, PQBP1, PREX1, PRKAR2B, PRKCG, PRKCZ, PRKN, PRSS12, PSD2, PSEN1, PSPH, PTBP2, PTCH1, PTEN, PTGDR2, PTGS2, PTK2B, PTPN13,
PTPRF, PTPRK, PTPRN, PTPRN2, PTPRO, PURA, PVALB, QDPR, RAB11A, RAB13, RAB17, RAB21, RAB27A, RAB39B, RAB3A, RAB5A, RAB7A, RAB8A, RAC3, RACK1, RANGAP1, RAP1A, RAP1GAP, RAP1GAP2, RAPGEF2,
RARA, RASGRF1, RASGRP2, RBM3, RBM8A, RCVRN, REEP6, RELN, RET, RGS10, RGS12, RGS14, RGS17, RGS2, RGS8, RIC3, RIN1, RIT2, RNF40, RNF6, ROBO1, ROBO2, ROBO3, RPH3A, RPL28,
RPLP0, RPS6, RPS6KB1, RPTOR, RTN4R, RUFY3, S100A1, S100A4, SACS, SAMD4A, SARM1, SCGN, SCN11A, SCN1B, SCN2A, SCN8A, SCRG1, SEMA3A, SEMA6A, SEPTIN11, SEPTIN5, SEPTIN6, SERPINF1, SETX, SEZ6,
SGCE, SH3KBP1, SHANK1, SHANK2, SHANK3, SHARPIN, SHISA9, SHPK, SHTN1, SIAH2, SIGMAR1, SIPA1L1, SIRT2, SKOR1, SLC12A5, SLC17A6, SLC17A7, SLC17A8, SLC18A1, SLC18A2, SLC18A3, SLC1A2, SLC1A3, SLC1A4, SLC30A3,
SLC32A1, SLC38A2, SLC38A7, SLC4A10, SLC4A8, SLC5A7, SLC6A1, SLC6A11, SLC6A12, SLC6A13, SLC6A2, SLC6A3, SLC6A4, SLC8A1, SLC8A2, SLC8A3, SLC9A6, SMN1, SMN2, SMURF1, SNAP23, SNAP25, SNAP47, SNAPIN, SNCA,
SNCG, SNPH, SNX14, SOD1, SORT1, SPAST, SPG11, SPG7, SPOCK1, SPTA1, SPTBN1, SPTBN4, SRC, SRCIN1, SRD5A1, SRGAP2, SRI, SRSF10, SSTR1, SSTR2, SSTR3, SSTR4, SSTR5, STAR, STAT1,
STAU1, STMN1, STMN2, STMN3, STMN4, STON2, STRN, STRN3, STRN4, STX1A, STX3, STX4, STX6, STXBP1, SUMO1, SV2A, SV2B, SV2C, SYN1, SYNDIG1, SYNGAP1, SYNGR1, SYNJ1, SYNJ2, SYNPO,
SYNPR, SYP, SYT1, SYT11, SYT4, SYT5, SYT7, TAC1, TACR3, TANC1, TAOK2, TBC1D24, TENM1, TENM2, TENM3, TENM4, TGFB1, TGFB2, TH, THY1, TIAM1, TIAM2, TIMP2, TMEM185A, TMOD2,
TNFRSF1B, TNFRSF21, TOR1A, TP63, TPGS1, TPH1, TPH2, TPX2, TRAPPC4, TRIM3, TRIM9, TRPC5, TRPM2, TRPM5, TRPV1, TRPV2, TRPV4, TSC1, TSGA10, TSHZ3, TTLL7, TUBB3, TUBB4A, TULP1, TWF2,
TXN2, UBB, UBXN1, UCHL1, UCN, UCN3, UFL1, UHMK1, UNC13A, UNC13B, UNC13C, UNC5A, UNC5C, URI1, USP9X, UTRN, VAMP1, VAMP2, VAMP3, VAMP7, VIM, VPS16, VTI1A, WDR81, WFS1,
WHRN, WLS, WRN, YKT6, YWHAE, ZDHHC5, ZFYVE27, ZMYND8, ZNF385A, ZPR1, ZWINT
